GO term: positive regulation of adherens junction organization
Species: Danio rerio
Database: Gene Ontology annotations
Description: Any process that activates or increases the frequency, rate or extent of adherens junction organization.
Identifier: GO:1903393
Synonyms: positive regulation of adherens junction assembly and maintenance; positive regulation of adherens junction organisation; up regulation of adherens junction assembly and maintenance; up regulation of adherens junction organisation; up regulation of adherens junction organization; up-regulation of adherens junction assembly and maintenance
Parent terms: is a positive regulation of cellular component organization; is a regulation of adherens junction organization
Regulates: positively regulates adherens junction organization
Aspect: biological process
Evidence codes: IBA biological aspect of ancestor

Genes annotated directly (1):
- add1 (adducin 1 (alpha)): involved in, IBA
